Disease: peroxisome biogenesis disorder 11A
Species: Xenopus laevis
Database: Alliance of Genome Resources disease annotations
Description: A Zellweger syndrome that has material basis in homozygous mutation in the PEX13 gene on chromosome 2p15.
Identifier: DOID:0080485
Synonyms: PBD11A; peroxisome biogenesis disorder 11A (Zellweger)
Parent terms: is a peroxisomal biogenesis disorder; is a Zellweger syndrome
Evidence codes: IEA electronic annotation

Associated genes (1):
- pex13.L (peroxisomal biogenesis factor 13 L homeolog): implicated via orthology, IEA based on PEX13 (Hsa)
